# Olmesartan

Organism: Homo sapiens
Source: DSigDB
Evidence: PubChem bioassay activity

Targets (1):
- DRD1 (dopamine receptor D1)
